Muscle cells, Skin
Mus musculus, singleCellBase

Papers: Hedgehog stimulates hair follicle neogenesis by creating inductive dermis during murine skin wound healing
Tissue: Skin

Markers, PMID 30464171 (3):
Myh11, Rgs5, Notch3
